Organism: Aspergillus nidulans FGSC A4
Source: Gene Ontology annotations
Aspect: biological process
Evidence codes: IEA electronic annotation

Genes annotated directly (3):
- ANIA_05529 (serine/threonine protein kinase CBK1): involved in, IEA
- hymA (Mo25 family protein hymA): involved in, IEA
- ste20: involved in, IEA

GO term: budding cell apical bud growth
Growth at the tip of a bud, in a cell that reproduces by budding.
Identifier: GO:0007118
Parent terms: is a budding cell bud growth
